HABP4
Homo sapiens, miEAA, NPInter mature

microRNAs (38):
hsa-miR-124-3p, hsa-miR-125a-3p, hsa-miR-126-3p, hsa-miR-130a-3p, hsa-miR-205-3p, hsa-miR-2115-3p, hsa-miR-22-3p, hsa-miR-23a-3p, hsa-miR-23b-3p, hsa-miR-302a-3p, hsa-miR-30a-3p, hsa-miR-30b-3p, hsa-miR-30c-1-3p, hsa-miR-30d-3p, hsa-miR-30e-3p, hsa-miR-3125, hsa-miR-3143, hsa-miR-3194-5p, hsa-miR-3198, hsa-miR-337-3p, hsa-miR-4294, hsa-miR-4309, hsa-miR-466, hsa-miR-494-3p, hsa-miR-505-3p,
hsa-miR-506-3p, hsa-miR-516a-3p, hsa-miR-516b-3p, hsa-miR-517-5p, hsa-miR-543, hsa-miR-579-3p, hsa-miR-583, hsa-miR-618, hsa-miR-658, hsa-miR-664a-3p, hsa-miR-711, hsa-miR-765, hsa-miR-924
